Organism: Homo sapiens
Source: Probes & Drugs

Targets (7):
- KDM4E (lysine demethylase 4E): biochemical pActivity 4.5
- CYP2C19 (cytochrome P450 family 2 subfamily C member 19): biochemical pActivity 6.25
- CYP1A2 (cytochrome P450 family 1 subfamily A member 2): biochemical pActivity 5.6
- CYP2C9 (cytochrome P450 family 2 subfamily C member 9): biochemical pActivity 5.55
- CYP2D6 (cytochrome P450 family 2 subfamily D member 6 (gene/pseudogene)): biochemical pActivity 5.5
- CYP3A4 (cytochrome P450 family 3 subfamily A member 4): biochemical pActivity 5.15
- HPGD (15-hydroxyprostaglandin dehydrogenase): biochemical pActivity 4.6

Compound: PD227617
